# 4alpha-monomethylsterol monooxygenase activity

Organism: Arabidopsis thaliana
Source: Gene Ontology annotations
Aspect: molecular function
Evidence codes: IEA electronic annotation

Catalysis of the reaction: 24-methylidenelophenol + 6 Fe(II)-[cytochrome b5] + 3 O2 + 5 H+ = 4alpha-carboxy-ergosta-7,24(24(1))-dien-3beta-ol + 6 Fe(III)-[cytochrome b5] + 4 H2O.

Genes annotated directly (3):
- AT4G22755 (methylsterol monooxygenase 1-3): enables, IEA
- SMO2-2 (sterol 4-alpha-methyl-oxidase 2-2): enables, IEA
- SMO2-1 (sterol 4-alpha-methyl-oxidase 2-1): enables, IEA

Identifier: GO:0102177
Synonyms: 24-methylenelophenol methyl oxidase activity
Parent terms: is a oxidoreductase activity, acting on paired donors, with incorporation or reduction of molecular oxygen, another compound as one donor, and incorporation of one atom of oxygen
